Organism: Danio rerio
Source: Gene Ontology annotations
Aspect: biological process
Evidence codes: IBA biological aspect of ancestor

Genes annotated directly (1):
- nup98 (nucleoporin 98 and 96 precursor): involved in, IBA

Further genes annotated to more specific terms (1):
terb2

GO term: telomere tethering at nuclear periphery
The process in which a telomere is maintained in a specific location at the nuclear periphery.
Identifier: GO:0034398
Parent terms: is a telomere localization
Child terms with annotated genes: meiotic telomere tethering at nuclear periphery (1)
